Organism: Homo sapiens
Source: DisGeNET, all sources
Class: Finding

Score 0.1 to 0.3 (20):
- ATR (ATR checkpoint kinase)
- BGN (biglycan)
- RUNX2 (RUNX family transcription factor 2)
- COL2A1 (collagen type II alpha 1 chain)
- EXT1 (exostosin glycosyltransferase 1)
- FLNA (filamin A)
- GPX4 (glutathione peroxidase 4)
- NEK1 (NIMA related kinase 1)
- NPR2 (natriuretic peptide receptor 2)
- PRKAR1A (protein kinase cAMP-dependent type I regulatory subunit alpha)
- RMRP (RNA component of mitochondrial RNA processing endoribonuclease)
- TRPS1 (transcriptional repressor GATA binding 1)
- TRIP11 (thyroid hormone receptor interactor 11)
- EIF2AK3 (eukaryotic translation initiation factor 2 alpha kinase 3)
- SRCAP (Snf2 related CREBBP activator protein)
- COG4 (component of oligomeric golgi complex 4)
- IFT172 (intraflagellar transport 172)
- IFT52 (intraflagellar transport 52)
- DYM (dymeclin)
- KIF15 (kinesin family member 15)

Disease: Cone-shaped epiphyses of the phalanges of the hand
UMLS: C1859480
